Organism: Danio rerio
Source: Alliance of Genome Resources disease annotations
Evidence codes: IEA electronic annotation

Associated genes (1):
- dhdds (dehydrodolichyl diphosphate synthase): implicated via orthology, IEA based on DHDDS (Hsa), Dhdds (Dme), Dhdds (Mmu)

Disease: retinitis pigmentosa 59
A retinitis pigmentosa that has material basis in mutation in the DHDDS gene on chromosome 1p36.11.
Identifier: DOID:0110352
Synonyms: retinitis pigmentosa type 59; RP59
Parent terms: is a autosomal recessive disease; is a retinitis pigmentosa
